Organism: Homo sapiens
Source: miEAA, GO Annotations indirect mature

microRNAs (183):
hsa-let-7b-5p, hsa-miR-1-3p, hsa-miR-100-5p, hsa-miR-101-3p, hsa-miR-103a-3p, hsa-miR-105-5p, hsa-miR-106b-5p, hsa-miR-107, hsa-miR-10a-5p, hsa-miR-10b-5p, hsa-miR-1250-3p, hsa-miR-130a-3p, hsa-miR-130b-3p, hsa-miR-136-5p, hsa-miR-137-3p, hsa-miR-1468-3p, hsa-miR-1537-5p, hsa-miR-15a-5p, hsa-miR-15b-5p, hsa-miR-16-1-3p, hsa-miR-16-5p, hsa-miR-17-5p, hsa-miR-186-5p, hsa-miR-187-5p, hsa-miR-18a-5p,
hsa-miR-192-5p, hsa-miR-195-5p, hsa-miR-19a-3p, hsa-miR-19b-3p, hsa-miR-2053, hsa-miR-20a-5p, hsa-miR-20b-5p, hsa-miR-214-3p, hsa-miR-214-5p, hsa-miR-215-5p, hsa-miR-221-3p, hsa-miR-222-3p, hsa-miR-222-5p, hsa-miR-2276-5p, hsa-miR-23a-3p, hsa-miR-24-3p, hsa-miR-2681-5p, hsa-miR-301a-3p, hsa-miR-301b-3p, hsa-miR-30a-5p, hsa-miR-3126-3p, hsa-miR-3128, hsa-miR-3145-3p, hsa-miR-3148, hsa-miR-3156-3p,
hsa-miR-3163, hsa-miR-32-5p, hsa-miR-329-5p, hsa-miR-330-3p, hsa-miR-339-5p, hsa-miR-3529-5p, hsa-miR-3609, hsa-miR-3613-3p, hsa-miR-3619-5p, hsa-miR-3622a-5p, hsa-miR-3646, hsa-miR-3662, hsa-miR-3666, hsa-miR-3671, hsa-miR-369-3p, hsa-miR-369-5p, hsa-miR-375-3p, hsa-miR-379-5p, hsa-miR-3935, hsa-miR-424-5p, hsa-miR-4269, hsa-miR-4284, hsa-miR-4291, hsa-miR-4295, hsa-miR-4301,
hsa-miR-4451, hsa-miR-4470, hsa-miR-4475, hsa-miR-4477b, hsa-miR-4490, hsa-miR-454-3p, hsa-miR-4645-5p, hsa-miR-4650-3p, hsa-miR-4666a-5p, hsa-miR-4668-5p, hsa-miR-4671-3p, hsa-miR-4673, hsa-miR-4680-5p, hsa-miR-4714-3p, hsa-miR-4718, hsa-miR-4719, hsa-miR-4720-5p, hsa-miR-4742-3p, hsa-miR-4753-5p, hsa-miR-4755-3p, hsa-miR-4774-5p, hsa-miR-4799-3p, hsa-miR-483-3p, hsa-miR-497-5p, hsa-miR-4999-5p,
hsa-miR-5009-5p, hsa-miR-506-5p, hsa-miR-518a-5p, hsa-miR-519d-3p, hsa-miR-519d-5p, hsa-miR-527, hsa-miR-532-3p, hsa-miR-548a-3p, hsa-miR-548a-5p, hsa-miR-548ab, hsa-miR-548ad-5p, hsa-miR-548ae-5p, hsa-miR-548ah-5p, hsa-miR-548ak, hsa-miR-548am-5p, hsa-miR-548ap-5p, hsa-miR-548aq-5p, hsa-miR-548ar-3p, hsa-miR-548ar-5p, hsa-miR-548as-5p, hsa-miR-548au-5p, hsa-miR-548av-5p, hsa-miR-548ay-5p, hsa-miR-548az-3p, hsa-miR-548b-5p,
hsa-miR-548bb-5p, hsa-miR-548c-5p, hsa-miR-548d-5p, hsa-miR-548e-3p, hsa-miR-548f-3p, hsa-miR-548h-5p, hsa-miR-548i, hsa-miR-548j-5p, hsa-miR-548k, hsa-miR-548l, hsa-miR-548o-5p, hsa-miR-548p, hsa-miR-548v, hsa-miR-548w, hsa-miR-548y, hsa-miR-5582-3p, hsa-miR-5584-5p, hsa-miR-5585-3p, hsa-miR-5588-5p, hsa-miR-559, hsa-miR-564, hsa-miR-569, hsa-miR-5692a, hsa-miR-607, hsa-miR-6074,
hsa-miR-615-3p, hsa-miR-616-3p, hsa-miR-630, hsa-miR-642a-5p, hsa-miR-6514-3p, hsa-miR-6715b-5p, hsa-miR-6732-3p, hsa-miR-6764-3p, hsa-miR-6771-3p, hsa-miR-6811-3p, hsa-miR-6824-3p, hsa-miR-6838-5p, hsa-miR-6847-3p, hsa-miR-6868-5p, hsa-miR-6892-3p, hsa-miR-6892-5p, hsa-miR-761, hsa-miR-7705, hsa-miR-7848-3p, hsa-miR-7852-3p, hsa-miR-7853-5p, hsa-miR-7856-5p, hsa-miR-7977, hsa-miR-802, hsa-miR-8054,
hsa-miR-8058, hsa-miR-8063, hsa-miR-885-5p, hsa-miR-892c-5p, hsa-miR-922, hsa-miR-92a-3p, hsa-miR-92b-3p, hsa-miR-93-5p

microRNA set: 1-alkyl-2-acetylglycerophosphocholine esterase complex (GO:0008247)
